transgene subcellular localization variant WBPhenotype:0000679
Caenorhabditis elegans, WormEnrichr library RNAi Phenotypes WormBase 2018

Set type: genes associated with a phenotype

Genes (1181):
spg-7, C25A1.16, his-33, djr-1.1, let-754, mrps-18B, fib-1, rpt-5, laat-1, mdt-22, sams-1, M117.3, rps-21, uba-1, pept-1, M03F4.6, ain-1, rpl-30, cyk-4, ccr-4, syx-4, xpo-1, Y45F10D.7, soap-1, rpl-37.1,
T02H6.11, Y55F3BR.1, rab-7, let-413, scav-3, fbf-2, tag-335, fars-3, dnj-25, mct-6, lgc-46, rpl-18, cap-2, F30A10.9, ben-1, his-40, rps-15, F58B3.6, slc-25A18.1, hmp-2, his-5, ced-3, top-2, tag-322, his-66,
vps-34, csn-3, msp-59, T13A10.2, gpd-4, K12H4.3, his-7, elac-2, tor-1, haps-1, cyk-1, F37B12.3, ubc-9, pas-6, par-3, atp-2, rpsa-1, lin-61, hpo-8, popl-1, cdc-48.1, vha-9, letm-1, C06A5.8, acdh-4,
inf-1, rnf-121, hrpa-1, sel-1, hmr-1, srh-49, let-4, pdp-1, utp-14, his-52, mom-4, rpl-9, rpl-5, rpn-8, toe-1, nud-1, msp-31, zim-3, hipr-1, F31D4.2, T01H3.2, C01G6.4, mog-5, mlc-4, rpt-3,
C56G2.15, sar-1, rnf-5, cdk-7, gon-1, bec-1, lsm-3, kgb-2, fasn-1, eif-1, F52C6.4, his-64, K04G7.1, haao-1, ubc-6, nmrk-1, idha-1, gipc-2, cap-1, pbs-4, zen-4, ins-17, nol-16, let-502, lin-35,
hgrs-1, cdc-25.1, rpl-11.1, jph-1, crn-1, vit-6, his-32, mdf-1, ints-7, F43G6.8, his-34, R151.8, cdgs-1, dab-1, atg-7, gsox-1, tom-1, sly-1, sel-10, did-2, snr-5, snr-1, ccep-97, tmed-4, stim-1,
his-65, zyg-9, col-13, bus-8, mec-7, inx-8, nhr-23, mlt-11, unc-52, zim-2, hsp-6, unc-97, Y92H12BL.1, itr-1, ahcy-1, ostb-1, let-711, vha-5, tfg-1, pph-7, lpd-6, his-39, rfp-1, his-31, rpb-2,
ZK686.3, pept-3, hpa-2, npp-2, snap-1, ist-1, rpl-19, sna-3, msp-33, haf-4, Y77E11A.7, clec-4, rpac-40, ZK632.2, timm-17B.2, eef-1G, cht-6, lin-26, ubh-1, grl-4, cky-1, F55H2.5, F47G4.4, crt-1, T05H4.4,
smgl-1, his-51, vps-22, his-48, icd-2, lmn-1, exos-7, mdt-6, smn-1, cars-1, his-63, srxa-6, T07F12.4, hsp-16.21, C48B6.2, vps-15, nst-1, copz-1, T23B12.5, cdc-42, ndc-80, snpc-1.1, ani-1, rpl-36A, dyci-1,
let-765, nstp-2, C56A3.4, gpd-3, act-2, sco-1, exos-3, W07E11.1, rpl-35, aka-1, xrn-1, F44E5.5, pat-2, msp-50, plrg-1, H41C03.1, snr-7, ncbp-2, K08F9.3, sec-23, rpl-26, vha-20, acox-1.6, lin-65, vha-4,
mrpl-4, spo-11, sel-11, pbs-2, F28H1.4, M04F3.2, mon-2, cct-2, F13H8.2, cdt-2, gsa-1, gars-1, cwc-15, pcf-11, rps-28, ulp-2, vps-13D, erfa-1, svop-1, Y17G7B.18, madd-2, wwp-1, syf-3, F19G12.2, rpl-8,
hpo-11, tba-2, bus-8A, sqst-5, mom-5, F58F12.1, vps-39, sptl-1, cmd-1, mec-12, inx-9, mdt-17, hpo-34, F19G12.1, F08G12.5, F52C6.3, pfn-1, gspd-1, B0336.7, ruvb-1, rpl-34, car-1, bub-1, his-29, san-1,
rps-3A, rpa-1, Y25C1A.7, repo-1, F57B9.3, trd-1, mca-3, nog-1, pkc-3, sams-5, hsf-1, noah-1, pigb-1, C05C8.7, his-30, nduf-9, fat-7, dyn-1, W03C9.5, ZC262.7, sas-4, rps-5, F54D1.6, hcp-2, rpl-24,
cct-1, npp-8, gldi-4, Y4C6A.3, del-5, rpl-31, smgl-2, srpa-68, snr-4, stt-3, ctsa-4.1, rfl-1, pgm-2, dcp-66, ints-6, rnf-126, ncr-2, Y71F9AL.12, rpl-22, vps-16, rpl-21, arp-1, mup-2, rack-1, eif-3.I,
cit-1.1, saps-1, mvk-1, hcp-3, sftb-1, Y71H2AR.2, lgg-1, egl-15, R53.4, apb-1, Y44F5A.1, hars-1, atx-2, let-805, R12E2.13, F36H12.9, pas-5, F47B3.3, ubc-21, Y39G10AL.1, unc-78, C46H11.2, noah-2, snrp-200, gpx-5,
copg-1, fat-6, let-70, eif-2beta, cyn-12, rps-11, pdr-1, rfip-1, mdt-10, dnj-2, rps-19, vps-24, ZC434.9, gcy-6, ect-2, rad-51, mdf-2, rmd-6, lid-1, tnt-2, T25G3.3, sec-15, thoc-2, him-14, ama-1,
snb-2, daf-18, ctf-4, dlg-1, spl-1, F42G2.5, Y71H2AM.25, nekl-2, his-28, lin-12, his-11, C17D12.5, atp-5, vha-2, asp-12, syx-18, sknr-1, W01G7.4, ndua-5, C32D5.12, mdt-30, mep-1, dnj-22, atp-3, lit-1,
rplp-0, let-607, ppm-1.G, Y45F10B.9, his-12, cyc-1, vha-13, hsp-60, ZC15.1, sftd-3, gpd-1, nmy-2, let-363, rme-2, B0511.6, C32D5.10, his-18, npp-7, alh-4, lmd-2, dnj-19, sor-1, R13H9.6, gpx-3, spd-1,
F52C6.12, clec-213, agef-1, sek-3, npp-6, bath-3, rpc-2, htp-3, spt-5, dnc-1, szy-4, pabp-2, H43E16.1, cul-4, lron-12, ntfc-1, alh-6, his-59, snr-6, fath-1, F41G4.5, col-12, his-44, uaf-2, his-61,
rpl-11.2, ddl-1, top-1, F25H2.4, msp-45, mai-1, xpb-1, ril-1, rrsr-1, adt-3, nkb-1, rps-26, mrpl-40, acs-1, gop-2, his-8, aps-2, rpb-6, apg-1, erfa-3, ddl-2, act-4, rps-3, hsp-70, rpl-3,
tsr-1, par-1, his-3, rpm-1, mua-6, H06I04.3, ggtb-1, tor-2, rml-4, erd-2.2, his-38, let-611, hsp-4, apm-1, mel-26, F32H2.6, noca-1, dhcr-7, gut-2, cct-4, F10C2.5, prp-31, rab-10, der-2, abtm-1,
F10E9.4, nssp-4, hmgr-1, vps-20, lir-1, npp-10, ina-1, C32E8.9, timm-23, rab-11.2, rpl-17, unc-64, rfgp-2, cyc-2.1, E02H1.1, imb-3, vps-35, dbr-1, asp-4, msp-49, mlt-8, vep-1, cct-5, syx-5, let-60,
vha-8, nrd-1, glit-1, rplp-2.1, F38A1.8, ostd-1, W09D10.5, C45G7.4, vha-16, eef-1B.1, dhc-1, try-3, F44E5.4, pbs-3, vars-1, pbs-5, vps-4, scrm-1, phy-2, chil-11, sft-4, ubl-5, C23G10.2, T07A9.14, copd-1,
cogc-5, Y61A9LA.10, his-27, nhr-138, unc-45, vit-4, vps-28, npp-20, hsp-16.1, tbb-2, B0280.9, skr-18, tba-4, mtch-1, spd-5, C47A4.1, skn-1, ran-4, rab-11.1, dnc-2, ifo-1, ntl-2.1, sec-5, ctps-1, nuo-2,
elo-5, sec-12, dli-1, eif-2gamma, C32D5.11, eif-1.A, spt-16, atad-3, emb-9, F56B3.4, eif-3.E, bud-13, daf-9, his-62, unc-62, his-49, rpn-2, F42C5.9, etr-1, vha-10, sec-16A.1, pod-2, rpn-3, tads-1, F10E7.5,
nssp-7, epn-1, K03B4.1, tat-5, hel-1, rpl-10L, T22H9.1, act-3, rpl-39, his-56, mrpl-17, sca-1, rml-1, alg-1, aps-1, his-25, kgb-1, zim-1, rpl-7A, srg-4, byn-1, F47B10.9, snu-13, lsm-1, tufm-2,
lin-23, lst-4, dlc-1, mma-1, eat-3, vha-17, nobh-1, spdl-1, copb-1, rpl-23, ceh-6, rps-29, asna-1, Y19D2B.1, eif-3.G, unc-60, Y45F10B.8, mfap-1, ced-6, usp-50, slc-25A18.2, eftu-2, rps-12, apa-2, tkt-1,
vha-3, nhr-18, gei-4, asp-5, gsp-2, set-21, bath-4, snr-2, snrp-3, act-5, vps-11, sec-16A.2, ncbp-1, hsp-1, vha-6, tin-44, dve-1, par-5, tmed-3, F10E7.9, tag-151, hpo-39, gpd-2, psf-3, myo-3,
his-15, tmed-12, unc-8, ints-1, mdt-15, ttr-14, sem-5, arf-5, ZK686.2, rps-18, mlt-7, B0250.7, snap-29, C47B2.2, cdc-48.2, cbp-1, str-171, nifk-1, rpt-6, ccdc-55, gop-1, rha-2, snx-1, uba-2, Y65B4A.2,
lin-18, hlh-13, dad-1, dyrb-1, his-4, hip-1, cchl-1, F41G4.4, glo-4, daf-16, aps-3, cgh-1, pha-4, T19B10.2, rab-5, aars-2, T01G5.7, glp-4, emc-2, nhr-6, sre-55, ani-2, rps-17, Y61A9LA.3, fah-1,
akt-2, acn-1, K01A2.5, rpoa-12, F21H12.3, col-91, iars-1, ccz-1, vps-36, rmd-3, T08D2.4, cdk-12, zfh-2, daf-12, bicd-1, F54B11.11, spcs-1, arp-11, C36B1.11, prp-9, lpr-1, F10E9.5, cit-1.2, sec-24.1, ufd-1,
T24C4.5, cox-5B, pfd-6, ins-7, F49C12.12, par-2, apm-3, vha-19, let-92, vps-18, rpn-6.1, rme-8, tbb-1, lpin-1, snr-3, nhr-111, smf-1, vps-33.1, sphk-1, his-45, lyst-1, vps-37, kri-1, rtcb-1, Y52B11A.11,
paa-1, syf-1, nstp-10, vhp-1, sbp-1, col-54, ncr-1, npl-4.1, akt-1, gipc-1, nbs-1, D1007.4, T05B11.7, act-1, ran-1, his-50, eat-6, hmgs-1, src-1, pdcd-2, B0280.11, wrm-1, gei-13, crn-5, his-19,
gbf-1, rae-1, nhr-184, ubc-7, ran-3, ced-10, bli-3, F01G4.6, srpa-72, nhl-3, nsf-1, suco-1, Y17G9B.4, wdr-62, ima-3, arx-2, dylt-1, pigs-1, pbs-7, acbp-1, rrp-8, nas-38, ZK686.1, Y110A7A.7, garr-1,
sars-2, rod-1, exoc-8, T23B3.8, pqn-36, rpl-35A, vit-5, E03H4.8, kin-2, npp-5, rpl-18A, shq-1, tomm-40, pars-1, ver-4, his-68, pri-1, sec-22, rpn-11, F17E9.3, sec-8, vab-10, lgg-3, unc-32, tsr-2,
K08D12.3, bop-1, his-14, let-858, rnp-4, rpl-14, pafo-1, gex-3, smo-1, dpy-23, cdc-5L, prp-8, nola-3, pmt-1, his-20, catp-6, cyn-7, leo-1, algn-11, rpl-37.2, his-37, his-13, eif-3.B, csn-2, fbf-1,
ykt-6, zyg-1, rpn-10, mup-4, his-57, isp-1, ttc-4, egg-3, eef-1A.1, Y49F6B.2, vps-41, F21D5.5, irx-1, F40F8.1, R04F11.2, npp-4, patr-1, sas-5, C09D4.4, his-2, sec-20, unc-116, brc-1, sec-10, ddr-1,
lpr-3, unc-15, C27A2.12, spcs-3, paxt-1, par-6, stn-1, C37C3.2, T12D8.9, eef-2, copb-2, T01C3.11, eif-2Bdelta, mig-38, nhr-100, his-67, C56E10.3, adsl-1, set-33, F20B6.1, kars-1, flh-3, rps-24, nprl-3, tars-1,
ulp-3, F26E4.4, eif-2Bepsilon, icln-1, rps-15A, csn-5, hcp-1, dlk-1, tap-1, rps-16, rabx-5, his-46, F58B3.4, hsp-3, ccnk-1, tba-1, hda-1, clpp-1, Y48A6C.4, npp-3, pas-4, sec-24.2, F23H12.3, Y59E9AR.7, skp-1,
cacn-1, R08D7.7, asb-2, F52C6.13, pro-3, dnj-7, ifb-1, rpac-19, rps-8, lpr-5, nos-2, ced-1, msp-152, Y71A12B.10, icd-1, smu-2, Y75B8A.7, nhr-61, M57.2, msp-32, cpr-2, rbm-34, chc-1, R05D3.8, his-6,
pbs-1, his-26, tbc-3, best-8, cct-7, cct-6, rpl-23A.1, ddb-1, T12F5.2, sys-1, atp-4, str-161, his-22, wdr-23, F21D5.7, rpl-13, mdt-26, pink-1, Y55D9A.2, pcyt-1, hcp-4, his-58, symk-1, glh-4, rpl-7,
rps-9, eef-1A.2, his-69, K01A6.4, ZK1127.5, ubc-15, marc-6, his-10, col-77, duox-2, his-60, vha-15, ZK930.7, C42C1.3, vps-32.1, mdmh-35, nsun-5, tsn-1, vha-1, toe-4, uso-1, gob-1, daf-15, daf-2, crn-3,
tbc-20, C01A2.4, hsp-16.11, algn-13, sec-6, pigc-1, let-767, arf-1, mrpl-11, his-21, set-25, lis-1, knl-1, csn-6, rpl-6, xpo-2, lipl-4, let-526, F57B10.8, cni-1, xrn-2, nsun-1, efr-3, clic-1, nxt-1,
ptc-3, vps-45, timm-17B.1, Y59E9AR.1, ptc-2, xpd-1, tln-1, phb-2, rab-1, vit-3, hsp-16.2, F27C1.3, ify-1, rpl-15, Y49E10.21, unc-108, mbk-2, sap-49, Y57E12AL.6, mdt-9, hpo-19, T05A12.4, Y38F1A.2, his-54, eif-3.F,
unc-94, Y73B3A.18, lsy-2, cin-4, epg-3, C53H9.2, his-55, vha-12, pat-4, mel-11, kin-21, rgs-5, F29A7.6, ubh-3, npp-26, eif-6, pqn-41, mtm-1, rps-2, ubh-2, unc-51, rpt-4, hsp-75, elt-2, sam-4,
mrpl-10, nud-2, copa-1, ctsa-2, rps-10, atp-1, his-1, pab-1, vtip-1, tps-1, rho-1, ptc-1, eas-1, ZK1127.4, ifa-3, gldi-11, F42A8.1, let-716, his-17, elmd-1, glf-1, sand-1, gpa-17, lgc-11, atg-18,
asp-6, egc-3, his-9, lgc-54, erm-1, ndab-1, frh-1, nol-53, F20G2.1, his-47, egl-45, skr-1, his-53, cnt-1, ztf-8, gldi-7, spat-3, his-73, arx-5, unc-112, hrdl-1, rpn-7, teg-4, R07E4.1, F15D4.4,
bus-24, pro-2, lpd-7, F10E7.6, F37A4.5, npl-4.2
